GO term: catecholamine biosynthetic process
Species: Macaca mulatta
Database: Gene Ontology annotations
Description: The chemical reactions and pathways resulting in the formation of any of a group of physiologically important biogenic amines that possess a catechol (3,4-dihydroxyphenyl) nucleus and are derivatives of 3,4-dihydroxyphenylethylamine.
Identifier: GO:0042423
Synonyms: catecholamine anabolism; catecholamine biosynthesis; catecholamine formation; catecholamine synthesis
Parent terms: is a catecholamine metabolic process; is a catechol-containing compound biosynthetic process; is a biogenic amine biosynthetic process
Child terms with annotated genes: dopamine biosynthetic process (5); epinephrine biosynthetic process (2); norepinephrine biosynthetic process (3)
Aspect: biological process
Evidence codes: IEA electronic annotation

Genes annotated directly (1):
- TH (tyrosine hydroxylase): involved in, IEA

Further genes annotated to more specific terms (7):
DAO DBH DDC GCH1 INSM1 PNMT TGFB2
